Organism: Homo sapiens
Source: Harmonizome dataset Pathway Commons Protein-Protein Interactions
Set type: interacting protein
Association: protein-protein associations from low-throughput or high-throughput protein-protein interaction data
Measurement: association by data aggregation

Genes (109):
ABCC4 ADGRL4 ALDOC ATP1B3 ATP6V0A2 BASP1 BSG CA4 CD40 CD47 CD59 CD63 CLDND1 CLTC CNP CNTN1 COX5A COX5B COX6A1 COX6B1 COX6C CYC1 DIRAS2 DPYSL2 EMP1
EMP3 EPB41L3 FAP FBN2 FBXO6 GFAP GLMP GNAO1 GNAZ GNB1 GNB2 GPM6A HGSNAT HNF4A HTT ICAM2 IL13RA2 LAMP1 LAMP2 LANCL1 LNPEP MPZL1 MPZL2 NDUFA13 NDUFA9
NDUFB10 NDUFB9 NDUFS1 NDUFS3 NDUFS5 NDUFV1 NDUFV2 NEGR1 NIT2 NPC1 NTM OPCML PACC1 PLP1 PLPP2 PRNP PTPRJ RAC1 SCARB2 SEPTIN7 SIRPA SLC11A2 SLC12A2 SLC15A4 SLC25A12
SLC25A5 SLC29A1 SLC36A4 SLC3A2 SLC43A3 SLC46A1 SLC6A1 SLC7A1 SLC9A7 SLCO3A1 SNAP25 SPPL2A STX1A STX1B STXBP1 SURF2 SYP SYPL1 SYT2 THY1 TMEM181 TMEM87A TPP1 TSPAN3 UBC
UBXN1 UQCRC1 UQCRC2 UQCRH VDAC1 VDAC2 VDAC3 VMA21 YWHAG

Set: NPTN
neuroplastin. This gene encodes a type I transmembrane protein belonging to the Ig superfamily. The protein is believed to be involved in cell-cell interactions or cell-substrate interactions. Alternative splicing results in multiple transcript variants. [provided by RefSeq, May 2009] (NCBI Entrez Gene Database, 27020)
Link: http://www.ncbi.nlm.nih.gov/gene/27020
